# MIF family (MIF)

Organism: Homo sapiens
Source: HGNC gene groups

The MIF family is encoded by a set 3 paralogs located in the same region of chromosome 22. Both MIF and DDT have been shown to have cytokine activity. References: PMID:21817065, PMID:35091838.

Members (3):
- DDTL (D-dopachrome tautomerase like)
- MIF (macrophage migration inhibitory factor)
- DDT (D-dopachrome tautomerase)

Identifier: HGNC group 3598
